Organism: Mus musculus
Source: miEAA, GO Annotations mature

microRNAs (5):
- mmu-miR-99a-5p
- mmu-miR-487b-3p
- mmu-miR-195a-5p
- mmu-miR-181a-5p
- mmu-miR-467b-5p

microRNA set: negative regulation of tumor necrosis factor production (GO:0032720)
